GO term: positive regulation of retrograde dense core granule transport
Species: Mus musculus
Database: Gene Ontology annotations
Description: Any process that activates or increases the frequency, rate or extent of retrograde dense core granule transport.
Identifier: GO:1901956
Synonyms: up regulation of retrograde dense core granule transport; up-regulation of retrograde dense core granule transport; upregulation of retrograde dense core granule transport
Parent terms: is a positive regulation of vesicle transport along microtubule; is a regulation of retrograde dense core granule transport; is a positive regulation of dense core granule transport; is a positive regulation of retrograde axon cargo transport
Regulates: positively regulates retrograde neuronal dense core vesicle transport
Aspect: biological process
Evidence codes: ISO sequence orthology

Genes annotated directly (1):
- Mecp2 (methyl CpG binding protein 2): involved in, ISO
